absent cartilage
Mus musculus, Mouse Genome Informatics, Mammalian Phenotype annotations of single-gene genotypes

absence of the nonvascular, resilient, flexible connective tissue found primarily in joints, walls of the thorax, and tubular structures, but which also comprises most of the skeleton in early fetal life

Identifier: MP:0002898
Parent terms: is a abnormal cartilage morphology

Genes whose perturbation gives this phenotype (3):
- Col9a1 (collagen, type IX, alpha 1): Col9a1<tm1Jae>/Col9a1<tm1Jae> PMID:8197187
- Foxc2 (forkhead box C2): Foxc2<tm1Miu>/Foxc2<tm1Miu> PMID:9409679
- Shh (sonic hedgehog signaling molecule): Shh<tm1Chg>/Shh<tm1Chg> PMID:8837770
